# MP_INCREASED_MUSCLE_GLYCOGEN_LEVEL

Organism: Mus musculus
Source: MSigDB 2026.2.Mm, Mammalian Phenotype Ontology

greater than the normal concentration of a readily converted carbohydrate reserve in any muscle tissue

Members (23):
Acacb, Agl, Calr, Ckm, Cthrc1, Cxadr, Epm2a, Fnip1, Gaa, Gabarapl1, Gbe1, Gyg1, H6pd, Lamp2, Lmod3, Mir92b, Mss51, Nhlrc1, Pfkm, Phka1, Pnpla2, Prkag2, Pygm

Exact source: MP:0031616
